Organism: Rattus norvegicus
Source: Alliance of Genome Resources disease annotations
Evidence codes: IEA electronic annotation

Associated genes (12):
- Gdnf (glial cell derived neurotrophic factor): marker via orthology, IEA based on GDNF (Hsa)
- Igf1 (insulin-like growth factor 1): marker via orthology, IEA based on IGF1 (Hsa)
- Cav1 (caveolin 1): marker via orthology, IEA based on CAV1 (Hsa)
- Igfbp3 (insulin-like growth factor binding protein 3): marker via orthology, IEA based on IGFBP3 (Hsa)
- Fgfr1 (Fibroblast growth factor receptor 1): marker via orthology, IEA based on FGFR1 (Hsa)
- Bdnf (brain-derived neurotrophic factor): marker via orthology, IEA based on BDNF (Hsa)
- Vegfa (vascular endothelial growth factor A): implicated via orthology, IEA based on VEGFA (Hsa)
- Nf2 (NF2, moesin-ezrin-radixin like (MERLIN) tumor suppressor): marker via orthology, IEA based on NF2 (Hsa)
- Ercc2 (ERCC excision repair 2, TFIIH core complex helicase subunit): implicated via orthology, IEA based on ERCC2 (Hsa)
- Cyp2e1 (cytochrome P450, family 2, subfamily e, polypeptide 1): implicated via orthology, IEA based on CYP2E1 (Hsa)
- Artn (artemin): marker via orthology, IEA based on ARTN (Hsa)
- Cdkn1a (cyclin-dependent kinase inhibitor 1A): marker via orthology, IEA based on CDKN1A (Hsa)

Further genes annotated to more specific terms (1):
- Smarcb1 (SWI/SNF related BAF chromatin remodeling complex subunit B1)

Disease: acoustic neuroma
A benign SCHWANNOMA of the eighth cranial nerve (VESTIBULOCOCHLEAR NERVE), mostly arising from the vestibular branch (VESTIBULAR NERVE) during the fifth or sixth decade of life. Clinical manifestations include HEARING LOSS; HEADACHE; VERTIGO; TINNITUS; and FACIAL PAIN. Bilateral acoustic neuromas are associated with NEUROFIBROMATOSIS 2. (From Adams et al., Principles of Neurology, 6th ed, p673)
Identifier: DOID:12689
Synonyms: acoustic neurilemmoma; acoustic neurilemmomas; Acoustic Neurilemoma; acoustic neurilemomas; Acoustic Neurinoma; Acoustic Neurinomas
Parent terms: is a vestibulocochlear nerve disease; is a neurilemmoma; is a Otorhinolaryngologic Neoplasms
Child terms with annotated genes: vestibular schwannomatosis (3)
